# increased cellular nicotinic acid level

Organism: Schizosaccharomyces pombe
Source: PomBase single-locus phenotype annotations

A cell phenotype observed in the vegetative growth phase of the life cycle in which the amount of nicotinic acid measured in a cell is higher than normal.

Genes whose perturbation gives this phenotype (1):
- qns1 (glutamine-dependent NAD(+) synthetase): qns1+ (wild_type, Knockdown, Enzyme assay data) PMID:39378339

Identifier: FYPO:0008445
Parent terms: is a increased cellular vitamin B3 level
